Organism: Homo sapiens
Source: Enrichr library ENCODE TF ChIP-seq 2015
Set type: target genes near binding peaks of a transcription factor in ChIP experiments
Resource: http://genome.ucsc.edu/ENCODE/downloads.html

Genes (1998):
AAR2, AARD, ABCA2, ABCB10, ABCB4, ABCC10, ABCC13, ABCC8, ABCD2, ABCD4, ABL1, ABLIM3, ABR, ABRAXAS1, ABT1, ACTL6A, ACTN2, ADAM5, ADAMTS14, ADAMTS8, ADAT2, ADCY2, ADGRF2P, ADH5, ADIPOR2,
ADM2, ADORA1, ADPRH, ADPRS, ADRA2B, ADSL, AEBP1, AFG1L, AFG2A, AGFG2, AGK, AGMAT, AGPAT1, AIF1L, AIRE, AK1, AK3, AKAP17A, AKIRIN2-AS1, AKR1A1, AKR1E2, ALDH1L1, ALG1L2, ALKBH3, ALOX12,
AMD1, AMIGO1, ANK2, ANK3, ANKK1, ANKMY2, ANKRD18DP, ANKRD36BP2, ANKRD37, ANKRD42, ANKRD44, ANKRD55, ANKS1B, ANKUB1, ANO3, ANO5, ANO8, ANTKMT, ANXA2P2, AP1B1, AP1M2, AP3M2, AP4B1, AP4S1, AP5M1,
APBB3, API5, APLF, APLP2, APOB, AQP1, ARAP2, ARB2A, ARFGEF3, ARHGAP1, ARHGAP10, ARHGAP19, ARHGAP19-SLIT1, ARHGAP24, ARHGAP36, ARHGDIG, ARHGEF11, ARHGEF3, ARHGEF40, ARID4A, ARK2C, ARK2N, ARL4A, ARL4D, ARL5C,
ARL8B, ARMC1, ARMC3, ARMCX5, ARPP21, ARRDC4, ARSI, ART1, ASAH2B, ASAP1-IT1, ASAP3, ASF1B, ASNS, ASPNAT, ASRGL1, ATG4C, ATL1, ATP10A, ATP10D, ATP5MJ, ATP5PO, ATP6V1B2, ATPSCKMT, ATR, ATRNL1,
AUP1, B3GALT5-AS1, B3GNT1, B3GNT3, B3GNT7, BAALC-AS2, BAGE, BAGE2, BAGE3, BAGE4, BAGE5, BANF1, BBS4, BBS7, BCAS2, BCAT2, BCCIP, BDNF-AS, BEGAIN, BEND3, BEND5, BET1, BHMT, BHMT2, BIN1,
BIN3, BLOC1S2, BMP3, BNC1, BNIP1, BOLA1, BORCS5, BRINP1, BTAF1, BTBD8, BTF3, C10orf67, C10orf88, C11ORF48, C11orf71, C12orf43, C14orf132, C15orf62, C18ORF21, C19orf53, C1orf115, C1orf220, C1QTNF1, C1QTNF12, C1RL,
C2orf72, C3orf70, C6orf141, C7orf25, C9orf72, CAAP1, CACNA1A, CACNA1B, CACNA1E, CACNA2D2, CACNA2D3, CACNB4, CADPS2, CALCRL, CALHM2, CAMK1D, CAND2, CAPS2, CASP7, CC2D2B, CCBE1, CCDC102B, CCDC142, CCDC148, CCDC149,
CCDC15, CCDC160, CCDC163, CCDC167, CCDC169, CCDC169-SOHLH2, CCDC174, CCDC180, CCDC181, CCDC198, CCDC24, CCDC28B, CCDC59, CCDC6, CCDC69, CCDC70, CCDC71L, CCDC77, CCDC97, CCL18, CCN3, CCNC, CCT4, CD163L1, CD209,
CD248, CD300A, CDC123, CDC25C, CDC26, CDC27, CDCA2, CDCP1, CDH11, CDHR3, CDK18, CDK2, CDKL3, CDKN1C, CDX2, CELSR2, CEMP1, CENPK, CENPN, CENPV, CEP112, CEP350, CEP57, CEP78, CEP83,
CEP85, CERS3, CETN2, CFAP107, CFAP161, CFAP184, CFAP20, CFAP263, CFAP298, CFAP300, CFAP44, CFAP97D1, CHAC1, CHCHD5, CHGA, CHGB, CHMP7, CHN2, CHRNA7, CHRNB4, CHST5, CHST6, CHTOP, CIB3, CIBAR1-DT,
CIITA, CIMAP1D, CIMAP3, CIMIP6, CKAP2, CKS1B, CLCA2, CLDN10, CLDN14, CLECL1, CLHC1, CLK4, CLMN, CLMP, CLPSL2, CLRN1, CLSTN1, CLTB, CLUHP3, CLVS2, CLXN, CMKLR1, CMKLR2, CMPK1, CMPK2,
CMYA5, CNEP1R1, CNFN, CNMD, CNN3, CNOT1, CNOT9, CNP, CNTD1, CNTN5, COA1, COA3, COG2, COG3, COG8, COIL, COMMD6, COPS2, COPS4, COPS7A, COPS7B, COPZ2, CORO1A, CORO2A, COX4I1,
COX5A, COXFA4, COXFA4L3, CPA3, CPAP, CPED1, CPNE7, CPNE8, CPOX, CPQ, CPSF3, CPT2, CRABP2, CRBN, CRIP3, CRMA, CROCC, CRYGD, CRYZ, CSNK1A1, CST6, CSTA, CSTF2T, CTH, CTLA4,
CTNND2, CWC27, CX3CL1, CXADR, CXCL12, CYB561D1, CYB5B, CYB5D1, CYB5R4, CYBRD1, CYP2J2, CYP2S1, CYP39A1, CYP51A1, CYP8B1, CYSTM1, DACT2, DAPK1, DBP, DCAF10, DCAF11, DCAF13, DCAF4, DCANP1, DCBLD2,
DCK, DCP1A, DCTPP1, DDHD1, DDHD2, DDX1, DDX19B, DDX25, DDX54, DEFB124, DEFB127, DEGS2, DES, DET1, DEUP1, DFFA, DGCR5, DHCR24, DHDDS, DHRS4, DHX35, DHX36, DHX57, DIABLO, DIAPH3,
DIP2A, DIRAS2, DIRAS3, DIRC3, DLEU7, DMAP1, DMGDH, DMKN, DNAAF10, DNAH10, DNAH11, DNAH7, DNAI1, DNAJA4, DNAJB11, DNAJC11, DNAJC16, DNAJC7, DNASE1L3, DNMT3A, DNTTIP2, DOCK10, DOCK5, DPH1, DPH7,
DPP3, DPP8, DPY19L2, DPY19L4, DRD2, DRD3, DRG1, DSCAML1, DSCC1, DTWD1, DTWD2, DUOXA2, DUS2, DUSP11, DUSP12, DYDC1, DYNLL1, DYNLT3, DYRK4, E2F4, ECHDC1, ECHDC3, EDARADD, EEF1DP3, EEF2K,
EEIG1, EFCC1, EFL1, EFNA2, EGFR, EHHADH, EIF1, EIF1AD, EIF1B, EIF2AK3, EIF2AK4, EIF2B2, EIF2B3, EIF2B4, EIF2D, EIF3E, EIF3M, EIF4A2, ELANE, ELL3, ELMOD2, ELP4, EMBP1, EMC10, EMC8,
EME1, EME2, EML6, ENPP2, ENPP5, ENTPD2, ENY2, EPCIP-AS1, EPG5, EPHX2, EPSTI1, ERBB2, EREG, ERGIC2, ERI2, ERICH3, ERMP1, ESD, ESPN, ETFBKMT, ETFDH, ETNK1, ETV7, EVL, EXOC5,
EXOG, EXOSC3, EXOSC6, EXOSC9, EXT2, FAABTP, FAIM, FAIM2, FAM114A2, FAM117A, FAM120A2P, FAM133B, FAM156A, FAM162A, FAM162B, FAM171A2, FAM20A, FAM215A, FAM227B, FAM228A, FAM53C, FAM66B, FAN1, FANCF, FANCG,
FAR1, FAXC, FBLN2, FBN2, FBXL6, FBXL9P, FBXO21, FBXO22, FBXO27, FBXO4, FBXO40, FBXO41, FBXO42, FBXO6, FBXO8, FBXW2, FBXW8, FGF1, FGF20, FGFBP2, FGL2, FHIP1A, FHIT, FHOD3, FITM2,
FKBP7, FLJ33065, FLJ35024, FLJ40852, FLNA, FLRT3, FNTB, FOXN4, FRA10AC1, FRAS1, FREM1, FREM2, FRMD7, FRZB, FSTL3, FSTL5, FUZ, FXR1, FXYD7, FYRD1, FYTTD1, FZD1, FZD3, G0S2, G2E3,
GABPA, GABRA1, GABRD, GABRG1, GABRG3, GABRQ, GADD45G, GAL, GAL3ST1, GALK2, GALNT12, GALNT3, GALNT8, GALNTL6, GARIN2, GAS2L2, GBA1, GCFC2, GCH1, GCLC, GDAP2, GDE1, GFM1, GFM2, GFOD2,
GFRA3, GFRA4, GGA1, GHSR, GJA4, GJA8, GJC1, GLG1, GLIPR1L2, GLIPR2, GLMN, GLP1R, GLRA1, GLRX5, GLS2, GLYATL1, GM2A, GNAZ, GNE, GNG10, GNG5, GNMT, GNRHR2, GOLGB1, GOLPH3L,
GOSR2, GOT2, GPALPP1, GPATCH2, GPC4, GPC6, GPD1, GPM6B, GPR12, GPR139, GPR156, GPR37L1, GPR6, GPR62, GPR84, GPR88, GPRASP1, GPX3, GREM1, GREM2, GRHL1, GRIA4, GRID2, GRIK1-AS2, GRIN2D,
GRIP1, GRK3, GRM8, GRPEL2, GRPR, GSE1, GSS, GSTCD, GSTM2, GSTM4, GTF2A2, GTF3C3, GTPBP3, GUF1, H2AC2P, H2BC12, H3C11, H4C13, H4C4, HADH, HAP1, HAPSTR1, HAR1B, HAS1, HAS2-AS1,
HAX1, HBS1L, HDAC9, HEATR5A, HECA, HECTD2, HELQ, HENMT1, HERC3, HES7, HEXD, HIF1AN, HIGD2B, HIVEP3, HLA-L, HLCS, HLTF, HM13, HMGA1P7, HMGB1, HMGCS1, HMGXB3, HOMEZ, HORMAD2, HOXA5,
HPF1, HRG, HRH2, HSBP1L1, HSD17B12, HSP90B1, HSPA5, HSPH1, HTR1B, HTRA2, HVCN1, HYKK, ICAM1, ICE2, ID2, ID4, IDH3B, IFI16, IFI35, IFNAR1, IFT38, IFT52, IFT56, IGFBP7, IGHMBP2,
IL15, IL15RA, IL1RAP, IL21, ILF2, IMPA1, IMPG2, ING4, INO80B, INO80B-WBP1, INO80C, INPP1, INTS12, INTS14, INTS4, INTS4P1, INTS5, IP6K2, IPO8, IPPK, IQGAP2, IQSEC3, IRAK3, IRF2BP2, IRF4,
IRGQ, ISOC2, ITM2C, ITPR2, ITSN2, JADE1, JARID2, JKAMP, KAAG1, KANSL3, KATNAL2, KBTBD7, KCNA5, KCNAB3, KCND2, KCNG1, KCNIP4, KCNK7, KCNMB3, KCNN1, KCNS3, KCTD14, KDF1, KDM1A, KDM4A,
KDM5B, KDM5D, KDR, KHSRP, KIAA0586, KIAA1958, KIF19, KIF4A, KIFAP3, KIZ, KLC2, KLC3, KLF13, KLF5, KLF8, KLHDC4, KLHDC7B, KLHDC8B, KLHL20, KLHL27, KLHL33, KLHL35, KLK13, KLK4, KNOP1,
KRAS, KRT18P55, KRT2, KRT222, KSR2, KY, L3HYPDH, L3MBTL1, L3MBTL2, LAMA2, LAMA3, LAMC3, LAMTOR5, LBR, LCN15, LDB1, LEF1, LENG1, LEP, LEPROT, LGALS12, LGMN, LHCGR, LIF, LILRB5,
LIN7C, LINC00028, LINC00242, LINC00426, LINC00472, LINC00475, LINC00954, LINC01512, LINC01547, LINC01548, LINC02913, LINGO4, LIPG, LIPT1, LIPT2, LMOD2, LNPK, LOC100128071, LOC100128164, LOC100128593, LOC100128640, LOC100128811, LOC100129316, LOC100129361, LOC100129518,
LOC100129845, LOC100129858, LOC100130581, LOC100130890, LOC100130950, LOC100130992, LOC100131067, LOC100131176, LOC100132356, LOC100132891, LOC100133286, LOC100190938, LOC100233209, LOC100268168, LOC100286844, LOC100288842, LOC100288974, LOC100289230, LOC100499466, LOC100499484, LOC100505483, LOC100505545, LOC100505658, LOC100505678, LOC100506207,
LOC100506649, LOC100506810, LOC100506844, LOC100506866, LOC100506939, LOC100507240, LOC100507266, LOC100507351, LOC100507389, LOC100507501, LOC100616668, LOC113230, LOC144486, LOC148189, LOC149837, LOC150197, LOC153469, LOC155060, LOC219347, LOC220906, LOC255512, LOC283050, LOC283738, LOC284080, LOC284385,
LOC284798, LOC285375, LOC285456, LOC286189, LOC338651, LOC387647, LOC389033, LOC389634, LOC400891, LOC400958, LOC401431, LOC440288, LOC441177, LOC643037, LOC643201, LOC643669, LOC643923, LOC645166, LOC646498, LOC648809, LOC654342, LOC727710, LOC728066, LOC728606, LOC728613,
LOC728739, LOC729013, LOC729852, LOH12CR2, LPGAT1, LRFN5, LRIF1, LRP12, LRRC14B, LRRC34, LRRC3B, LRRC47, LRRC59, LRRC61, LRRC75A, LRRC8C-DT, LRRC8E, LRRN2, LRSAM1, LSG1, LSM14A, LSM4, LSM6, LSR, LTC4S,
LTV1, LUC7L2, LYN, LYNX1, LYPD1, LYPD5, LYRM7, LYSMD1, MAGED1, MANBA, MANEAL, MANSC4, MAP1B, MAP2K4, MAP2K5, MAP3K13, MAP3K15, MAP3K5, MAP3K9, MAPRE2, MARCHF10, MARCHF3, MARK2P9, MAT2A, MBD2,
MBIP, MBL1P, MBOAT4, MBP, MCCC2, MCHR2, MCL1, MCM3AP, MCTS1, MCUB, MDFI, ME1, MED12L, MED23, MED28, MED4, MEF2A, MEI1, MEIOB, METTL14, METTL18, METTL2A, METTL4, MFAP3, MGC16703,
MID1IP1, MINAR1, MINDY2, MIOS, MIR1193, MIR1224, MIR1243, MIR1275, MIR138-1, MIR143, MIR1538, MIR202, MIR203A, MIR203B, MIR2110, MIR2909, MIR3131, MIR3143, MIR3197, MIR320A, MIR329-2, MIR34C, MIR378D2, MIR3935, MIR4281,
MIR4322, MIR4422, MIR4437, MIR4453, MIR4634, MIR4657, MIR4684, MIR659, MIS18A, MIS18BP1, MITD1, MKKS, MKS1, MMAA, MMP7, MNAT1, MNX1, MNX1-AS1, MOB4, MOCOS, MOCS1, MORF4L1, MPP2, MPV17L2, MPZL2,
MRGPRX1, MRGPRX2, MRPL16, MRPL18, MRPL21, MRPL27, MRPL28, MRPL32, MRPL33, MRPL34, MRPL39, MRPL44, MRPL47, MRPL51, MRPS10, MRPS14, MRPS18C, MRPS25, MRPS28, MRPS30, MRPS31, MRPS33, MRPS34, MSRB3, MSX2P1,
MTERF1, MTF2, MTFR1, MTHFD2, MTIF2, MTMR12, MTMR2, MTRES1, MTRF1, MTRFR, MTUS1, MTX3, MUC4, MUL1, MUS81, MUSTN1, MVB12A, MVD, MYB, MYF5, MYH11, MYO1B, MYO5C, MYOD1, MYOM3,
MYRIP, N4BP1, N4BP2L1, N4BP2L2, NAA38, NAALAD2, NAE1, NAGA, NAGK, NANP, NAT8B, NATD1, NBN, NCAN, NCCRP1, NCKAP5, NCOA5, NCR3LG1, NDC80, NDUFA5, NDUFA9, NDUFAF1, NDUFAF4, NDUFAF5, NDUFS7,
NDUFS8, NEBL, NECAP1, NECAP2, NEDD1, NEFL, NEFM, NEK2, NEK9, NELFA, NEURL3, NFAM1, NFE2L2, NFYA, NFYB, NGLY1, NIF3L1, NIP7, NIPAL2, NIPBL, NIPSNAP3A, NKAIN2, NKAP, NKAPP1, NKIRAS1,
NKX3-1, NLRP14, NMB, NMBR, NMUR1, NOAZFP, NOC3L, NOL12, NOL9, NPB, NPC2, NPHP4, NPHS1, NPLOC4, NPM2, NPNT, NPPB, NPY6RP, NR3C1, NRAD1, NRG3, NSA2, NSDHL, NSL1, NSMCE4A,
NT5C2, NTF3, NTSR2, NUDT15, NUDT17, NUDT19, NUDT2, NUDT5, NUDT6, NUF2, NUP133, NUP160, NUP205, NUTM1, ODAPH, ODF2L, OIT3, OLFM3, OPA1, OPRK1, OR10AD1, OR10J3, OR10J5, OR10P1, OR1L8,
OR6C70, OR8B8, OS9, OSBP2, OSBPL10, OSBPL6, OSGIN1, OTOP1, OVCA2, OXGR1, OXSM, P2RX5, P2RX5-TAX1BP3, P2RY14, P4HB, PABPC1L2A, PAIP2, PAK5, PAN2, PAPSS1, PAQR5, PAQR9, PARD6B, PARL, PBDC1,
PBXIP1, PCBP3, PCCA, PCDH8, PCED1B, PCGF5, PCNAP1, PCSK1, PCYOX1L, PCYT1A, PDCD2, PDCL, PDE12, PDE1B, PDE6D, PDGFD, PDGFRL, PDK3, PDK4, PDLIM2, PDP2, PDS5A, PDSS2, PDXP, PDZD11,
PDZD7, PDZRN3, PENK, PEX11B, PEX12, PEX5L, PEX7, PFDN4, PFDN5, PGBD1, PGGT1B, PGM2, PGM5, PGP, PGRMC2, PHAX, PHF6, PHKG2, PHOX2B, PI15, PI4K2A, PIANP, PIAS1, PIAS3, PIF1,
PIGH, PIGL, PIK3IP1, PIK3R3, PJA2, PJVK, PKD2L1, PKDCC, PLA2G1B, PLAAT1, PLAC9, PLBD1, PLCB4, PLCE1, PLCXD1, PLCXD3, PLD6, PLEKHA2, PLEKHB1, PLEKHG4, PLEKHH1, PLEKHM3, PLGRKT, PLPBP, PLPP1,
PLPP5, PLPPR4, PLPPR5, PLS1, PM20D2, PMEL, PMM2, PMPCB, PMVK, PNMT, PNPLA5, PNPO, PNRC2, POC1B, POC1B-GALNT4, POLE2, POLG2, POLR1F, POLR2I, POMT1, PON2, POP4, POPDC1, POT1, POU2AF3,
PPIF, PPIH, PPIL2, PPIL3, PPIL6, PPP1R14A, PPP1R3C, PPP1R3F, PPP1R3G, PPP1R42, PPP2R3B, PPP3CB, PPT1, PPWD1, PRC1, PRDM14, PRELID3A, PREP, PRIM1, PRKACA, PRKCG, PRKCZ, PRKD1, PRKRA, PRMT8,
PRODH, PROK2, PRPF38B, PRPF4, PRPS2, PRR11, PRR29, PRR30, PRSS22, PRUNE1, PRUNE2, PSD, PSD2, PSIP1, PSMA4, PSMA8, PSMB5, PSMC1, PSMC6, PSMD12, PSMD3, PSMD6, PSMD7, PSMD9, PSMG1,
PTER, PTGDR, PTGER2, PTGER3, PTGES, PTGFRN, PTH2R, PTMS, PTPDC1, PTPN11, PTPN23, PTPN3, PTPN4, PTPN9, PTTG1, PVALEF, PWP2, PXMP2, PXMP4, PYROXD1, PZP2P, QDPR, QPCTL, RAB27B, RAB29,
RAB42, RAB6C, RAB6D, RAB9B, RABAC1, RABGAP1L, RABGGTA, RABGGTB, RAF1, RAG1, RALBP1, RALGPS1, RAMP1, RAMP2, RARRES1, RARRES2, RASGRF2, RASGRP3, RASL12, RBM11, RBM14, RBM14-RBM4, RBM22, RBM24, RBM28,
RBMY3AP, RBPMS2, RBX1, RCAN3, RCAN3AS, RDM1, REC8, RECQL, REXO4, RFC3, RGS16, RGS22, RGS4, RGS5, RHCG, RHOD, RHOV, RHPN1, RIC3, RIF1, RIOK1, RIOX1, RLN2, RNASE13, RNASEH2A,
RND2, RNF111, RNF112, RNF121, RNF135, RNF180, RNF181, RNF224, RNF40, RNGTT, RNPC3, RNU11, RP2, RPA2, RPAP2, RPL10A, RPL12, RPL17, RPL17-C18orf32, RPL26L1, RPL27A, RPL31, RPL35A, RPL37, RPL37A,
RPL38, RPL5, RPLP0, RPP14, RPP25, RPP40, RPS15, RPS26, RPS3A, RPS4Y1, RPS6KA5, RPS7, RRAGD, RRP15, RSL24D1, RSPH3, RSPO4, RTN4RL2, RTTN, RUNDC3B, RWDD2B, RXFP4, RYR3, S100A13, SAA3P,
SAA4, SAMD15, SAMM50, SAR1B, SARS2, SASS6, SAXO2, SAYSD1, SBSPON, SCAMP1, SCAMP2, SCAP, SCARNA9L, SCGB1B2P, SCN7A, SCN9A, SCNM1, SCO1, SCRN2, SCTR, SCUBE2, SEC23B, SEC23IP, SEC31B, SEC62,
SELENOS, SEMA4C, SEPHS2, SEPTIN3, SEPTIN8, SERGEF, SERHL2, SERINC5, SERPINB8, SERTAD1, SERTM1, SESN3, SETDB2, SF3A3, SFXN3, SH2D3A, SH3BGRL3, SH3GLB1, SH3RF2, SHC1, SHE, SHFL, SHISAL2B, SHLD1, SHMT1,
SHPRH, SHROOM1, SIRT6, SKA2, SKAP1, SKIC8, SLC12A8, SLC13A5, SLC14A2, SLC15A3, SLC15A4, SLC19A2, SLC19A3, SLC24A3, SLC25A12, SLC25A17, SLC25A26, SLC25A27, SLC26A3, SLC27A2, SLC28A1, SLC29A3, SLC2A12, SLC2A14, SLC30A3,
SLC35A4, SLC35B1, SLC35B3, SLC35B4, SLC35D4, SLC37A2, SLC38A6, SLC44A1, SLC51A, SLC52A1, SLC52A2, SLC5A4, SLC5A8, SLC60A2, SLC66A1LP, SLC71A1, SLC7A14, SLC7A3, SLC9A5, SLC9A7P1, SLC9A8, SLFN12, SLIRP-OT1, SLIT3, SLMAP,
SLX9, SMAD5, SMAP1, SMARCE1, SMC5, SMCO4, SMDT1, SMG8, SMIM8, SMO, SMPD3, SMPDL3A, SNAPC3, SNAPC5, SNHG10, SNHG7, SNHG8, SNORA14B, SNORA50C, SNORD114-10, SNORD16, SNORD25, SNORD49B, SNORD50A, SNORD91A,
SNRNP40, SNRPD1, SNX12, SNX15, SNX17, SNX21, SOCS2, SOD3, SORCS3, SOSTDC1, SP9, SPCS3, SPG11, SPIDR, SPINT1, SPNS3, SPPL2A, SPRNP1, SPRYD7, SPSB4, SPTB, SPTSSB, SQOR, SRCIN1, SREK1,
SREK1IP1, SRPRB, SRRM3, SRSF10, SRSF7, SSBP1, SSPN, ST20, ST6GALNAC2, ST7-AS1, STAR, STARD13, STARD9, STAT1, STEAP2, STEAP4, STK32B, STK32C, STOML1, STPG2, STRIP2, STX16, STX16-NPEPL1, STX18, STX3,
SUCLG2, SUGT1P3, SULT1A1, SULT4A1, SUPT20H, SUPT4H1, SURF6, SV2C, SVEP1, SVIL, SVOP, SYCN, SYK, SYNJ2BP, SYNJ2BP-COX16, SYT13, SYT15, SYT6, SYTL4, TACO1, TACR1, TACR3, TAF12, TAF4B, TAMM41,
TAS2R7, TATDN3, TBC1D19, TBCA, TBCCD1, TBL1Y, TBX21, TCEAL2, TCERG1L, TCIM, TCL6, TCOF1, TDRD9, TEC, TEDC1, TEDDM1, TEFM, TEK, TEKT1, TEKT3, TEKTL1, TENT5A, TEPSIN, TEX9, TFAP2E,
TFCP2, TFEB, TFPI2, TGFB2, TGM7, TGOLN2, THEM4, THNSL2, THOC1, THRB, THSD1P1, THUMPD2, THY1, TIGD7, TIMM17A, TM2D3, TM4SF1, TM7SF3, TMBIM6, TMC7, TMEFF1, TMEM101, TMEM128, TMEM134, TMEM151A,
TMEM151B, TMEM167B, TMEM17, TMEM170B, TMEM179, TMEM185B, TMEM190, TMEM196, TMEM200C, TMEM202, TMEM208, TMEM214, TMEM215, TMEM216, TMEM222, TMEM253, TMEM272, TMEM38A, TMEM41A, TMEM45B, TMEM62, TMEM63C, TMEM68, TMEM74B, TMEM94,
TMPRSS6, TMX3, TNC, TNFRSF11A, TNFRSF13C, TNKS2, TNPO3, TOB1, TOB2P1, TOE1, TOGARAM1, TOLLIP, TOM1L1, TOMM5, TOP3B, TPBG, TPD52, TPD52L3, TPI1P2, TPPP, TPRKB, TPTEP1, TRANK1, TRHDE, TRIM14,
TRIM2, TRIM21, TRIM46, TRIM54, TRIM67, TRIM68, TRIP4, TRMT10C, TRPC4, TRPC7, TRPM8, TSEN15, TSHZ2, TSLIG3B, TSNARE1, TSPAN11, TSPAN2, TSSK3, TTBK2, TTC17, TTC23L, TTC39B, TTC39C, TTC41P, TTC5,
TTLL11, TTPA, TTTY14, TUBA8, TUBE1, TUBG2, TUT1, TWF2, TWIST2, TXLNGY, TXNDC12, TYK2, U2AF1, UBA1, UBAC2, UBALD2, UBE2D4, UBE2I, UBE2T, UBE2V1, UBR1, UCP1, UCP2, UFL1, UGT2A3,
UHMK1, ULK3, UNC80, UNCX, UPF1, UPK2, UQCC1, UQCC3, UQCRB, UQCRC1, UQCRC2, UQCRH, URGCP, USH1C, USP16, USP30, USP44, USP47, USP51, UTP20, UTS2, VAC14, VAMP1, VANGL2, VDAC2,
VMA21, VPS13B, VPS33A, VPS36, VPS50, VPS51, VRK2, VRK3, VRTN, VSIR, VWA5A, VWA8, WAC, WARS2, WASH2P, WDR17, WDR3, WDR31, WDR36, WDR37, WDR4, WDR48, WDR72, WDR75, WFIKKN2,
WNK2, WNK3, WNT1, WNT9A, WWOX, XAF1, XKRX, XRCC3, YAE1, YBX2, YBX3P1, YDJC, YIPF4, YRDC, YTHDC1, ZBBX, ZBED5, ZBTB35, ZBTB37, ZBTB5, ZC3H13, ZC3H14, ZCCHC17, ZCCHC9, ZDHHC13,
ZDHHC22, ZFP3, ZFP62, ZKSCAN4, ZMAT3, ZMAT4, ZNF10, ZNF132, ZNF134, ZNF14, ZNF146, ZNF184, ZNF195, ZNF205, ZNF212, ZNF219, ZNF232, ZNF234, ZNF248, ZNF256, ZNF263, ZNF280A, ZNF317, ZNF33A, ZNF35,
ZNF391, ZNF398, ZNF408, ZNF418, ZNF425, ZNF451, ZNF473CR, ZNF483, ZNF484, ZNF490, ZNF501, ZNF517, ZNF530, ZNF543, ZNF548, ZNF559, ZNF564, ZNF574, ZNF594, ZNF615, ZNF670, ZNF670-ZNF695, ZNF684, ZNF69, ZNF696,
ZNF704, ZNF709, ZNF721, ZNF747, ZNF75A, ZNF75D, ZNF763, ZNF77, ZNF770, ZNF774, ZNF777, ZNF780A, ZNF786, ZNF8, ZNF804A, ZNF833P, ZNF843, ZNF846, ZNF850, ZNF860, ZNF883, ZSCAN23, ZSCAN25

Gene set: EZH2 endothelial cell of umbilical vein hg19
